Organism: Arabidopsis thaliana
Source: Gene Ontology annotations
Aspect: molecular function
Evidence codes: IMP mutant phenotype

Shown not to apply (1):
- AT1G64760 (O-Glycosyl hydrolases family 17 protein): enables, IMP PMID:28507000

GO term: endo-1,3(4)-beta-glucanase activity
Catalysis of the endohydrolysis of (1->3)- or (1->4)-linkages in beta-D-glucans when the glucose residue whose reducing group is involved in the linkage to be hydrolyzed is itself substituted at C-3. Substrates include laminarin, lichenin and cereal D-glucans.
Identifier: GO:0052861
Parent terms: is a beta-glucanase activity
